# RBM26 human tf ARCHS4 coexpression

Organism: Homo sapiens
Source: Enrichr library ARCHS4 TFs Coexp
Set type: genes whose expression correlates most with the named gene across public RNA-seq samples
Resource: http://amp.pharm.mssm.edu/archs4

Genes (299):
ICE2, SF3B1, MCM8, BIN2, TIAM2, DMAC2L, ZNF23, DDX17, HNRNPD, IKZF1, PPP6R3, AC068522.4, MBNL1, NUP155, ZFC3H1, SEPTIN12, MDM4, ANKRD10, KNTC1, TPP2, NAPEPLD, TPR, CRYBG1, ZNF814, FNBP4,
RAD9A, NUFIP2, AC007899.3, TVP23C, DTL, GLMN, NOL8, ZBTB40, L3MBTL3, ZNF431, NFYA, ZNF518B, PIAS2, PTGER4, SENP6, AHCTF1, PHRF1, PAN3, YTHDC2, GPR22, MARCKS, PPP2R5E, ZNF146, LCLAT1, HELLS,
RPL23AP95, SPEN, CCT6A2P, GABPA, ZNF207, RP5-1132H15.3, HAP1, PKD2, CBX6, RFTN2, MYCBP2, LPAR6, OGT, TAOK1, BIRC6, EP400P1, XRCC2, CDK6, PRPF40A, URI1, ZNF37BP, DCP2, RBM6, RICTOR, RP11-448G4.2,
CDK8, CHCHD5, CHD2, DOCK10, CEP350, SON, RANBP2, QTRT2, TMPO, SRSF10, FOXN2, ASB18, CKAP2, TOGARAM1, PHIP, BLOC1S6, UBN2, STK17A, SECISBP2, SRSF11, INO80D, RNF125, ZBTB44, CEP68, ATAD5,
DCUN1D1, RIF1, RAD21, KMT2C, HNRNPH1, NEK9, GPR85, DNA2, UBA6, CFAP299, ZNF286A, NPAT, HNRNPU, TRA2A, SP3, PTAR1, USP34, SUZ12P1, R3HCC1L, FAM204A, THUMPD1, ZDHHC23, PHF3, ETNK1, AK7,
MMS22L, TBL1XR1, AC005281.1, ZC3H11A, N4BP2L2, TOP2B, KRR1, PRP4K, PTPN4, EXOC4, FAM117B, ARID2, SLTM, SHPRH, CEP78, PDZD8, HNRNPA2B1, SFPQ, NUP153, PCMTD2, AIM2, U2SURP, MKLN1, MRE11, SCAF11,
HEATR3, IPO5, LHFPL5, PHC3, ZNF37A, ATXN7, STRN3, ARHGAP11B, AEBP2, CHD1, PAXBP1, UTP15, ZNF587B, AKAIN1, TCERG1, VPS13B, RBM25, FNTA, TIPE1, NCAPD3, TRBV19, GPATCH2L, ANGEL2, ATRX, PTBP2,
XPO1, FUBP1, ANKRD36, EXOSC6, RNF19A, ASPM, ZRANB2, UBN1, RCAN3, SYNCRIP, C15orf61, SMG1, BPTF, TASOR2, ZNF726, VPS13A, CTD-2026D20.3, SUZ12, GK5, HELB, ASB3, HNRNPDL, CCDC14, MYSM1, GRK6P1,
GAN, BTAF1, TRA2B, RP11-15G8.1, UBR5, SMG1P1, TUT4, NF1, FNIP1, DICER1, ZC3H4, OTUD4, RP11-515E23.1, RP11-804M7.1, REV3L, NSUN5P2, TUBA4A, TAF1B, MTCO1P25, TASOR, RPAP2, SRP19, INTS6, TRPM7, SPIN2A,
SREK1, JADE1, SEC14L4, IRF2BPL, ZNF736, ZNF233, MGA, SCAF8, CCDC198, NUP50, RBM39, SPIN2B, TIGD1, PKN2, EIF3J, ZNF621, KANSL1, NAA15, CDC7, C21orf91, AC138517.4, CSNK1A1, NUP160, AQR, DCAF16,
CD160, USP24, ATM, BCLAF1, FBXL3, ARL17A, PPHLN1, MTBP, CNTRL, WEE1, TIAL1, HOXB4, SLFN12L, SEMA4D, NR2C2, SOCS2, RGPD6, PIKFYVE, HEATR1, NIPBL, OR7A17, BRWD1, TIA1, ARID1B, PTEN,
CTR9, RP11-849H4.2, MTND2P9, STRBP, CCDC38, POU2F1, CEP192, GEN1, CPSF6, QSER1, DDX18, RP11-624J6.2, GOLGA8B, MPHOSPH9, VPS13C, PPP4R3A, G3BP1, ZBTB37, CPLANE1, EIF1AX, TMPRSS11BNL, ANKRD36BP2, SMAD2, SMARCC1
